Organism: Homo sapiens
Source: Enrichr library Jensen COMPARTMENTS
Set type: proteins located in a subcellular compartment
Resource: http://compartments.jensenlab.org/

Genes (9):
CLCA1 TMED10 RAB27B CUZD1 STXBP2 TMED2 VAMP2 DMBT1 ZG16

Set: Zymogen granule membrane
